ZBTB2 (zinc finger and BTB domain containing 2)
Homo sapiens, ChEA3 tissue library, hematopoietic

Content: genes co-expressed with the factor in samples of this tissue

Co-expressed genes (300):
MORF4L1P5, AC011816.1, XKRYP3, RP11-1148O4.1, ALDH7A1P4, NLRP14, ZNF441, TRBV4-1, CTB-33G10.1, RP11-216P16.6, RP11-61L23.2, GS1-590J6.2, OR52X1P, PLXNB3, ABITRAM, RP11-534P19.1, AMY2B, CTD-2085J24.5, GYS2, LIMK2, RPL35P9, TRBJ2-7, RPL17P2, IKZF5, RPL39P18,
MEI4, RP5-874C20.7, PIP4P1, TRAJ49, B3GALT4, BDP1P, DUSP6, ZNF415, TGM4, GDPD4, CTD-3148I10.9, RP11-113C12.4, ZNF354A, RPS10P27, NUDCD2, PLEKHM3, QRSL1P2, GJA9, HOMER1, SUZ12, UBE2V1P2, TNFSF12-TNFSF13, FASTKD3, OSTCP1, OXNAD1,
SULT1C3, XTBD1, CAMK4, CALU, EVL, SLC25A40, ZMYM1, EIF2S3, RP11-395C3.1, RP11-459A10.1, STYXL1, ITGB1BP1, TPT1P1, TAX1BP3, HNRNPA3P9, ZFAND4, TRAT1, AC098614.1, NDUFAF4, AF146191.6, ZNHIT6, IFT20, RPS15AP40, MKKS, HSFY1,
STAU2, RINL, C2orf68, MLLT10P2, AMY1C, RP11-9E13.4, DSC1, RP11-278J20.2, PEX10, RP5-1106E3.1, ZNF527, RP11-443B9.1, MRPL17, SDHAP3, RP11-130L8.3, RPL35AP21, CCDC137, JAK1, TIMM23B, FBXL4, CTC-559E9.6, LA16C-306E5.2, RPL23P11, ABCD4, ZBTB38,
MMS22L, EIF4BP3, HFM1, MKRN5P, KRTAP13-3, RPL5P20, TSLIG1, UPF3AP2, RP11-390K5.1, AKAP17BP, APOOP5, RPS3AP33, WWC1, ULK4P3, AS3MT, RP11-851M3.1, CTD-2073O6.1, ATP5MC2P1, AC025750.5, FAM110C, RP11-730G20.2, AMYP1, NFU1, RP11-416H1.1, SMIM29,
ZNF616, SIVA1, YWHAEP1, ACTG1P15, ZNF239, CCL3P1, MLLT10P1, MSTN, DICER1, STX10, RP11-32B5.1, VEZF1, LDLRAD1, ZNF830, SNRPEP10, CCDC42, NME8, CAPSL, AMZ2P2, RPS4XP2, OR5M1, KCNA3, BTN3A1, SON, SLC2A9,
AC090602.2, RP11-494O16.3, RAPSN, OR6L1P, TPM4P1, HNRNPFP1, RP11-23J18.1, RP1-209B5.2, RP11-462B18.3, TTC39A, WDR38, AQP8, FOXI1, PCED1B, ELMO2P1, HNRNPCP4, AC090958.1, HNRNPCP2, PRADC1P1, PBRM1, RPS7P15, CTB-55P19.1, SMDT1, RP11-864G5.1, RAB8B,
RP11-452D2.1, OR51E2, TRIM59, PASK, RP11-864I4.1, RPL10P1, PI4K2B, RPS3AP26, NF1P8, BEX4, EIF2B1, ZNF736P8Y, PGAM1P10, WDR43, RPS3AP43, RPL23AP65, ZNF506, RP11-832N8.1, RPSAP4, ZNF177, PARD6B, RPS12P2, AC079834.1, IFTAP, TMEM25,
AFG2A, YWHAQP6, RP11-4K3__A.3, WAPL, TSR2, RP11-391J13.1, ARSF, IQCN, MINAR1, RAB11FIP2, FSTL3, ARL3, NLRP5, TRAC, RP11-287D1.3, PLGRKT, POLR2G, CTD-2124B8.2, RPL17P40, AC013470.8, CTD-2207O23.12, RP11-235E17.2, NAPG, RPL23AP2, RPSAP8,
AC006011.4, RP11-321C24.4, FBLN7, SKAP1, RPL17P44, LYRM2, TRMT10C, RP11-462B18.1, RPL23A, TRBC2, XKR7, RP11-10G12.2, PRKX, RP1-199J3.5, PDE7B, AP000281.1, HTR2A, NDUFAF2, SIRT1, TIAL1, SYNPO2L, LLNLF-187D8.1, AC013399.3, FSD2, PPP4C,
C1orf162, AC012065.5, DTX3, AC008984.5, ASIC4, KDM2B, RPS4XP11, PLEKHS1, C5orf67, AC010468.1, C15orf61, DAOA, EAF1, RP11-778D9.4, EIF4A2P3, RP11-118H4.1, AP000619.6, RPL12P13, CTD-2299E8.1, GLO1, PPP1R35, RP11-777J24.1, RPS3AP49, FBXO40, TSN,
AC005042.3, USP17L6P, RP1-278E11.3, RPL4P2, RP11-92K2.2, MTCP1, RAB22A, AC000089.3, SURF1, RPSAP15, UQCC6, MRPL14, UBE2SP1, IPO13, VDAC1P4, FFAR4, JAK3, STX7, ZNF513, AC008074.5, HNRNPA3P3, DYNLT1, LMX1B, MYO15A, RPL35AP4
